Organism: Mus musculus
Source: Alliance of Genome Resources curated wild-type expression
Aspect: anatomical structure

Genes expressed here (49):
- Aldh1b1 (aldehyde dehydrogenase 1 family, member B1): (TS15, RNA in situ) PMID:23142317; (TS17, immunohistochemistry) PMID:23142317; 1 more
- Bex1 (brain expressed X-linked 1): (TS17, RNA in situ) PMID:24390927; (TS19, RNA in situ) PMID:24390927; 2 more
- Cdh1 (cadherin 1): (TS17, immunohistochemistry) PMID:24390927; (TS17, immunohistochemistry) PMID:23142317; 3 more
- Fgf10 (fibroblast growth factor 10): (TS19, RT-PCR) PMID:20934536
- Fgf9 (fibroblast growth factor 9): (TS19, RT-PCR) PMID:20934536
- Fgfr1 (fibroblast growth factor receptor 1): (TS19, RT-PCR) PMID:20934536
- Fgfr2 (fibroblast growth factor receptor 2): (TS19, RT-PCR) PMID:20934536
- Fgfr3 (fibroblast growth factor receptor 3): (TS19, RT-PCR) PMID:20934536
- Fgfr4 (fibroblast growth factor receptor 4): (TS19, RT-PCR) PMID:20934536
- Foxa2 (forkhead box A2): (TS19, immunohistochemistry) PMID:8625829; (TS15, RNA in situ) PMID:17609113
- Gata4 (GATA binding protein 4): (TS17, immunohistochemistry) PMID:16364283
- Gcg (glucagon): (TS17, immunohistochemistry) PMID:16297379; (TS17, immunohistochemistry) PMID:12921743; 4 more
- Ghrl (ghrelin): (TS17, RT-PCR) PMID:24390927
- Hgf (hepatocyte growth factor): (TS19, RT-PCR) PMID:20934536
- Hnf1b (HNF1 homeobox B): (TS15, RNA in situ) PMID:17609113
- Ins1 (insulin I): (TS19, immunohistochemistry) PMID:8625829; (TS19, immunohistochemistry) PMID:8421685; 1 more
- Ins2 (insulin II): (TS19, immunohistochemistry) PMID:8625829; (TS19, immunohistochemistry) PMID:8421685; 1 more
- Isl1 (ISL1 transcription factor, LIM/homeodomain): (TS17, RT-PCR) PMID:15689381; (TS15, immunohistochemistry) PMID:16386727
- Kdr (kinase insert domain protein receptor): (TS19, RT-PCR) PMID:20934536
- Ltn1 (listerin E3 ubiquitin protein ligase 1): (TS17, RT-PCR) PMID:24390927
- Nepn (nephrocan): (TS17, RT-PCR) PMID:24390927; (TS17, RNA in situ) PMID:24390927; 4 more
- Nes (nestin): (TS18, immunohistochemistry) PMID:14706696
- Neurog3 (neurogenin 3): (TS17, immunohistochemistry) PMID:18294628
- Nkx2-2 (NK2 homeobox 2): (TS15, RNA in situ) PMID:17609113
- Nkx6-1 (NK6 homeobox 1): (TS17, immunohistochemistry) PMID:16297379; (TS17, immunohistochemistry) PMID:18347078; 8 more
- Nkx6-2 (NK6 homeobox 2): (TS17, knock-in reporter) PMID:16297379; (TS15, knock-in reporter) PMID:16297379; 2 more
- Onecut1 (one cut domain, family member 1): (TS15, RNA in situ) PMID:17609113
- Pax4 (paired box 4): (TS17, knock-in reporter) PMID:9121556
- Pcbd1 (pterin 4 alpha carbinolamine dehydratase/dimerization cofactor of hepatocyte nuclear factor 1 alpha (TCF1) 1): (TS17, RT-PCR) PMID:24390927
- Pdx1 (pancreatic and duodenal homeobox 1): (TS19, immunohistochemistry) PMID:20170518; (TS19, immunohistochemistry) PMID:18347078; 34 more
- Plagl1 (pleiomorphic adenoma gene-like 1): (TS19, RNA in situ) PMID:21305342
- Prorsd1 (prolyl-tRNA synthetase domain containing 1): (TS17, RT-PCR) PMID:24390927
- Prox1 (prospero homeobox 1): (TS15, RNA in situ) PMID:17609113
- Ptf1a (pancreas specific transcription factor, 1a): (TS17, immunohistochemistry) PMID:18294628; (TS17, immunohistochemistry) PMID:18347078; 8 more
- Pygo2 (pygopus 2): (TS17, immunohistochemistry) PMID:18452912
- Pyy (peptide YY): (TS17, RT-PCR) PMID:24390927
- S1pr1 (sphingosine-1-phosphate receptor 1): (TS17, RT-PCR) PMID:15689381
- S1pr2 (sphingosine-1-phosphate receptor 2): (TS17, RT-PCR) PMID:15689381
- S1pr3 (sphingosine-1-phosphate receptor 3): (TS17, RT-PCR) PMID:15689381
- Sct (secretin): (TS17, RT-PCR) PMID:24390927
- Slc2a1 (solute carrier family 2 (facilitated glucose transporter), member 1): (TS17, RT-PCR) PMID:24390927
- Sox9 (SRY (sex determining region Y)-box 9): (TS17, RT-PCR) PMID:24390927; (TS15, RNA in situ) PMID:17609113; 1 more
- Spred1 (sprouty protein with EVH-1 domain 1, related sequence): (TS19, RT-PCR) PMID:20934536
- Spred2 (sprouty-related EVH1 domain containing 2): (TS19, RT-PCR) PMID:20934536
- Spry2 (sprouty RTK signaling antagonist 2): (TS19, RT-PCR) PMID:20934536
- Spry4 (sprouty RTK signaling antagonist 4): (TS19, RT-PCR) PMID:20934536
- Tff3 (trefoil factor 3, intestinal): (TS17, RT-PCR) PMID:24390927
- Vim (vimentin): (TS19, RT-PCR) PMID:20934536
- Yap1 (yes-associated protein 1): (TS18, immunohistochemistry) PMID:40081783; (TS19, immunohistochemistry) PMID:40081783

Structure: pancreas primordium dorsal bud
Identifier: EMAPA:17067
Parent terms: part of pancreas primordium
